# Occupational Diseases

Organism: Rattus norvegicus
Source: Rat Genome Database disease ontology annotations
Evidence codes: ISO sequence orthology

Diseases caused by factors involved in one's employment.

Genes annotated directly (12):
- Alb (albumin): ISO from CTD PMID:23791970
- Brcc3 (BRCA1/BRCA2-containing complex subunit 3): ISO PMID:24973494
- Cyp1a1 (cytochrome P450, family 1, subfamily a, polypeptide 1): ISO from CTD PMID:16737584
- Cyp2d4 (cytochrome P450, family 2, subfamily d, polypeptide 4): ISO from CTD PMID:16737584
- Ercc2 (ERCC excision repair 2, TFIIH core complex helicase subunit): ISO from CTD PMID:16889696
- Mpo (myeloperoxidase): ISO from CTD PMID:15576619
- Nqo1 (NAD(P)H quinone dehydrogenase 1): ISO from CTD PMID:15576619
- Piga (phosphatidylinositol glycan anchor biosynthesis, class A): ISO from CTD PMID:37271276
- Pon1 (paraoxonase 1): ISO from CTD PMID:22800774
- Tgfb1 (transforming growth factor, beta 1): ISO from CTD PMID:24142982
- Timp2 (TIMP metallopeptidase inhibitor 2): ISO from CTD PMID:24142982
- Xrcc1 (X-ray repair cross complementing 1): ISO from CTD PMID:15612468

Further genes annotated to more specific terms (142):
- Ahr (aryl hydrocarbon receptor)
- Hs3st6 (heparan sulfate-glucosamine 3-sulfotransferase 6)
- Psmb9 (proteasome 20S subunit beta 9)
- Spp1 (secreted phosphoprotein 1)
- Ptgs2 (prostaglandin-endoperoxide synthase 2)
- Rbm26 (RNA binding motif protein 26)
- Timeless (timeless circadian regulator)
- RT1-A2 (RT1 class Ia, locus A2)
- Il4 (interleukin 4)
- Egr1 (early growth response 1)
- RT1-Bb (RT1 class II, locus Bb)
- Hspa1b (heat shock protein family A (Hsp70) member 1B)
- Ca1 (carbonic anhydrase 1)
- Kif3a (kinesin family member 3a)
- C3 (complement C3)
- Il27ra (interleukin 27 receptor subunit alpha)
- Atf6 (activating transcription factor 6)
- H3f4 (H3.4 histone, cluster member)
- Sting1 (stimulator of interferon response cGAMP interactor 1)
- Hspa1a (heat shock protein family A (Hsp70) member 1A)
- Ctss (cathepsin S)
- Gstt1 (glutathione S-transferase theta 1)
- Tnc (tenascin C)
- Nlrp3 (NLR family, pyrin domain containing 3)
- Serpina1 (serpin family A member 1)
- Cry1 (cryptochrome circadian regulator 1)
- Gstm1 (glutathione S-transferase mu 1)
- Cyp2e1 (cytochrome P450, family 2, subfamily e, polypeptide 1)
- Arpc2 (actin related protein 2/3 complex, subunit 2)
- Ccl7 (C-C motif chemokine ligand 7)
- Aanat (aralkylamine N-acetyltransferase)
- Bhlhe40 (basic helix-loop-helix family, member e40)
- Cd28 (Cd28 molecule)
- Il10 (interleukin 10)
- Cdh23 (cadherin-related 23)
- Sparc (secreted protein acidic and cysteine rich)
- Kng1 (kininogen 1)
- Herc2 (HECT and RLD domain containing E3 ubiquitin protein ligase 2)
- Ctla4 (cytotoxic T-lymphocyte-associated protein 4)
- Prkd1 (protein kinase D1)
- Il17f (interleukin 17F)
- Gclm (glutamate cysteine ligase, modifier subunit)
- Fcho1 (FCH and mu domain containing endocytic adaptor 1)
- RT1-S3 (RT1 class Ib, locus S3)
- Moxd1 (monooxygenase, DBH-like 1)
- Nfil3 (nuclear factor, interleukin 3 regulated)
- Tnfrsf1b (TNF receptor superfamily member 1B)
- Ephb4 (EPH receptor B4)
- Btnl2 (butyrophilin-like 2)
- Cfd (complement factor D)
- Ticam1 (TIR domain containing adaptor molecule 1)
- Eln (elastin)
- Arhgap22 (Rho GTPase activating protein 22)
- Il6 (interleukin 6)
- Npm1 (nucleophosmin 1)
- Ctnna3 (catenin alpha 3)
- Ephx1 (epoxide hydrolase 1)
- Rtel1 (regulator of telomere elongation helicase 1)
- Pten (phosphatase and tensin homolog)
- Ptgs1 (prostaglandin-endoperoxide synthase 1)
- Ddit3 (DNA-damage inducible transcript 3)
- Chia (chitinase, acidic)
- Il13 (interleukin 13)
- Tnfrsf1a (TNF receptor superfamily member 1A)
- Tert (telomerase reverse transcriptase)
- RT1-DMa (RT1 class II, locus DMa)
- Foxp3 (forkhead box P3)
- Csf2 (colony stimulating factor 2)
- Enoph1 (enolase-phosphatase 1)
- RT1-Db1 (RT1 class II, locus Db1)
- Hmox1 (heme oxygenase 1)
- Asah1 (N-acylsphingosine amidohydrolase 1)
- Ift88 (intraflagellar transport 88)
- Tenm3 (teneurin transmembrane protein 3)
- Lox (lysyl oxidase)
- Flacc1 (flagellum associated containing coiled-coil domains 1)
- Marco (macrophage receptor with collagenous structure)
- Tap1 (transporter 1, ATP binding cassette subfamily B member)
- Mdm4 (MDM4 regulator of p53)
- Il17a (interleukin 17A)
- Il12b (interleukin 12B)
- Ca3 (carbonic anhydrase 3)
- Acan (aggrecan)
- Ace (angiotensin I converting enzyme)
- Tap2 (transporter 2, ATP binding cassette subfamily B member)
- Aoc2-ps1 (amine oxidase, copper containing 2, pseudogene 1)
- Ccr5 (C-C motif chemokine receptor 5)
- Pdzrn4 (PDZ domain containing RING finger 4)
- Cat (catalase)
- Cav1 (caveolin 1)
- Cdh17 (cadherin 17)
- Atp1a4 (ATPase Na+/K+ transporting subunit alpha 4)
- RT1-Hb-ps1 (RT1 class II, locus Hb, pseudogene 1)
- Prkcb (protein kinase C, beta)
- Il5 (interleukin 5)
- Muc1 (mucin 1, cell surface associated)
- Hspa5 (heat shock protein family A (Hsp70) member 5)
- Hnrnpa3 (heterogeneous nuclear ribonucleoprotein A3)
- Gc (vitamin D binding protein)
- Mmp13 (matrix metallopeptidase 13)
- Tmprss3 (transmembrane serine protease 3)
- Prkca (protein kinase C, alpha)
- Il1a (interleukin 1 alpha)
- Il1b (interleukin 1 beta)
- Ptprz1 (protein tyrosine phosphatase, receptor type Z1)
- Prdx1 (peroxiredoxin 1)
- Lrrc29 (F-box and leucine rich repeat protein 9)
- Ccdc180 (coiled-coil domain containing 180)
- Prdx2 (peroxiredoxin 2)
- Hspa1l (heat shock protein family A (Hsp70) member 1 like)
- Bdkrb2 (bradykinin receptor B2)
- Il2ra (interleukin 2 receptor subunit alpha)
- Aldh2 (aldehyde dehydrogenase 2 family member)
- Rorc (RAR-related orphan receptor C)
- Tnf (tumor necrosis factor)
- Csnk1d (casein kinase 1, delta)
- Ager (advanced glycosylation end product-specific receptor)
- Fto (FTO, alpha-ketoglutarate dependent dioxygenase)
- Nos2 (nitric oxide synthase 2)
- RT1-DOa (RT1 class II, locus DOa)
- Arg1 (arginase 1)
- mt-Co2 (cytochrome c oxidase II, mitochondrial)
- Cpm (carboxypeptidase M)
- Lpcat1 (lysophosphatidylcholine acyltransferase 1)
- Ccl2 (C-C motif chemokine ligand 2)
- Nat2 (N-acetyltransferase 2)
- Pla2g4a (phospholipase A2 group 4A)
- Atr (ATR checkpoint kinase)
- Il1rn (interleukin 1 receptor antagonist)
- Clca1 (chloride channel accessory 1)
- Prxl2b (peroxiredoxin like 2B)
- Per2 (period circadian regulator 2)
- Tpm4 (tropomyosin 4)
- Nup35 (nucleoporin 35)
- Spns1 (SPNS lysolipid transporter 1, lysophospholipid)
- Per3 (period circadian regulator 3)
- Jun (Jun proto-oncogene, AP-1 transcription factor subunit)
- Alg11 (ALG11, alpha-1,2-mannosyltransferase)
- Nat1 (N-acetyltransferase 1)
- RT1-B (RT1 class II, locus B)
- Chit1 (chitinase 1)
- Cd36 (CD36 molecule)

Identifier: DOID:9005463
Synonyms: Occupational Disease; Occupational Illnesse; Occupational Illnesses
Parent terms: is a disease
Child terms with annotated genes: advanced sleep phase syndrome (9); occupational asthma (18); pneumoconiosis (108); bird fancier's lung (5); occupational dermatitis (9); persian gulf syndrome (1); Agricultural Workers' Diseases (3)
